P38B/MAPK11
Homo sapiens, PTMsigDB

Category: kinase substrate sites curated by PhosphoSitePlus

Substrates and sites (21):
- ATF2 (activating transcription factor 2): T69; T71
- ATF7 (activating transcription factor 7): T51
- CCND3 (cyclin D3): T283
- CDC25B (cell division cycle 25B): S249
- E2F1 (E2F transcription factor 1): T433; S403
- EEF2K (eukaryotic elongation factor 2 kinase): S396
- EGFR (epidermal growth factor receptor): S1039; T1041
- EP300 (EP300 lysine acetyltransferase): S12
- EWSR1 (EWS RNA binding protein 1): T79
- GYS1 (glycogen synthase 1): S727; T721; S653; S645
- HNF4A (hepatocyte nuclear factor 4 alpha): S167
- HSF1 (heat shock transcription factor 1): S307; S303; S326
- KAT5 (lysine acetyltransferase 5): T106; T158
- MAPK11 (mitogen-activated protein kinase 11): T241; S261
- MAPKAPK5 (MAPK activated protein kinase 5): T182
- NR3C1 (nuclear receptor subfamily 3 group C member 1): S226
- PRKCE (protein kinase C epsilon): S350
- RPTOR (regulatory associated protein of MTOR complex 1): S771; S863
- SNX27 (sorting nexin 27): S51
- SOD2 (superoxide dismutase 2): T79; S106
- SREBF1 (sterol regulatory element binding transcription factor 1): S63; T426
